microRNA set: YIPF4
Species: Homo sapiens
Database: miEAA, NPInter mature

microRNAs (46):
hsa-miR-557, hsa-miR-376a-5p, hsa-miR-450b-3p, hsa-miR-15b-3p, hsa-miR-1301-3p, hsa-miR-497-3p, hsa-miR-1243, hsa-miR-96-3p, hsa-miR-507, hsa-miR-519e-3p, hsa-miR-4307, hsa-miR-1184, hsa-miR-183-3p, hsa-miR-1299, hsa-miR-764, hsa-miR-182-3p, hsa-miR-3123, hsa-miR-211-5p, hsa-miR-617, hsa-miR-421, hsa-miR-1271-5p, hsa-miR-15a-3p, hsa-miR-518e-3p, hsa-miR-155-3p, hsa-miR-518c-3p,
hsa-miR-125a-3p, hsa-miR-125b-2-3p, hsa-miR-3194-5p, hsa-miR-4282, hsa-miR-3149, hsa-miR-513a-3p, hsa-miR-204-5p, hsa-miR-518a-3p, hsa-miR-518b, hsa-miR-513b-5p, hsa-miR-580-3p, hsa-miR-21-3p, hsa-miR-518d-3p, hsa-miR-302a-3p, hsa-miR-515-3p, hsa-miR-424-3p, hsa-miR-3140-3p, hsa-miR-219a-2-3p, hsa-miR-518f-3p, hsa-miR-342-3p, hsa-miR-195-3p
